# LDL clearance

Organism: Homo sapiens
Source: miEAA, miRPathDB Reactome mature

microRNAs (4):
- hsa-miR-34a-5p
- hsa-miR-92a-3p
- hsa-miR-744-5p
- hsa-miR-6716-5p
